Homocystinuria-Megaloblastic Anemia Due to Defect in Cobalamin Metabolism, cblG Complementation Type
Rattus norvegicus, SMPDB, Enrichment Map gene sets

Identifier: SMP0000570
Note: members projected from human orthologs

Genes (12):
- Srm (spermidine synthase)
- Bhmt (betaine-homocysteine S-methyltransferase)
- Chdh (choline dehydrogenase)
- Dnmt1 (DNA methyltransferase 1)
- Amd1 (adenosylmethionine decarboxylase 1)
- Cbs (cystathionine beta synthase)
- Mthfr (methylenetetrahydrofolate reductase)
- Msrb3 (methionine sulfoxide reductase B3)
- Cth (cystathionine gamma-lyase)
- Msrb2 (methionine sulfoxide reductase B2)
- Mat2a (methionine adenosyltransferase 2A)
- Shmt1 (serine hydroxymethyltransferase 1)
